Organism: Homo sapiens
Source: Harmonizome dataset HMDB Metabolites of Enzymes
Set type: metabolite
Association: protein-metabolite associations by manual literature curation
Measurement: association by literature curation

Genes (7):
CHRM2, CYP2C8, CHRM1, CYP3A4, CYP3A5, CHRM3, CYP2D6

Gene list: Oxybutynin
An acetylenic compound that has formula C22H31NO3. (Chemical Entities of Biological Interest Ontology, CHEBI_7856)
Link: http://www.hmdb.ca/metabolites/HMDB15195
